Relations of Homo sapiens JAML in curated interaction databases, through Pathway Commons

JAML interacts with CXADR (IntAct/BioGRID) [PMID 21982860]; MAL (IntAct/BioGRID) [PMID 32296183].